# positive regulation of cytokine production

Organism: Mus musculus
Source: miEAA, miRPathDB GO Biological process mature

microRNAs (7):
mmu-miR-148a-3p mmu-miR-148b-3p mmu-miR-152-3p mmu-miR-1960 mmu-miR-369-5p mmu-miR-378a-3p mmu-miR-509-5p
